D-ribitol-5-phosphate cytidylyltransferase activity
Bos taurus, Gene Ontology annotations

Catalysis of the reaction: D-ribitol 5-phosphate + CTP = CDP-ribitol + diphosphate.

Identifier: GO:0047349
Synonyms: CTP:D-ribitol-5-phosphate cytidylyltransferase activity
Parent terms: is a cytidylyltransferase activity
Aspect: molecular function
Evidence codes: IBA biological aspect of ancestor; IEA electronic annotation; ISS sequence or structural similarity

Genes annotated directly (1):
- CRPPA (CDP-L-ribitol pyrophosphorylase A): enables, IEA; ISS; IBA
